microRNA set: 6030419C18Rik
Species: Mus musculus
Database: miEAA, miRTarBase mature

microRNAs (3):
- mmu-miR-1927
- mmu-miR-1949
- mmu-miR-875-5p
